negative regulation of telomeric D-loop disassembly
Danio rerio, Gene Ontology annotations

Any process that stops, prevents or reduces the frequency, rate or extent of telomeric D-loop disassembly.

Identifier: GO:1905839
Synonyms: down regulation of telomeric D-loop disassembly; down-regulation of telomeric D-loop disassembly; downregulation of telomeric D-loop disassembly
Parent terms: is a negative regulation of telomeric loop disassembly; is a regulation of telomeric D-loop disassembly
Regulates: negatively regulates telomeric D-loop disassembly
Aspect: biological process
Evidence codes: IBA biological aspect of ancestor

Genes annotated directly (1):
- terf2 (telomeric repeat binding factor 2): involved in, IBA
